positive regulation of cardiac muscle myoblast proliferation
Gallus gallus, Gene Ontology annotations

Any process that activates or increases the frequency, rate or extent of cardiac muscle myoblast proliferation.

Identifier: GO:0110024
Parent terms: is a regulation of cardiac muscle myoblast proliferation; is a positive regulation of myoblast proliferation
Regulates: positively regulates cardiac muscle myoblast proliferation
Aspect: biological process
Evidence codes: IEA electronic annotation

Genes annotated directly (3):
- ATF2 (activating transcription factor 2): involved in, IEA
- GATA6 (GATA binding protein 6): involved in, IEA
- MEIS2 (Meis homeobox 2): involved in, IEA
